# chemical compound accumulation: decreased (ATP)

Organism: Candida albicans SC5314
Source: Candida Genome Database phenotype annotations

Genes whose perturbation gives this phenotype (1):
- TPS1 (alpha,alpha-trehalose-phosphate synthase (UDP-forming) TPS1): null, homozygous diploid, classical genetics PMID:9683476

Parent terms: is a chemical compound accumulation: decreased
